# Impaired sensitivity to thyroid stimulating hormone

Organism: Homo sapiens
Source: Human Phenotype Ontology gene annotations

Reduced sensitivity of thyroid follicle cells to stimulation by biologically active thyroid-stimulating hormone (TSH).

Genes with this phenotype in their diseases (1):
- TSHR (thyroid stimulating hormone receptor): Hypothyroidism due to TSH receptor mutations (ORPHA:90673, obligate)

Identifier: HP:0011789
Synonyms: Thyroid-stimulating hormone receptor defect; TSHR defect
Parent terms: is a Abnormality of thyroid physiology
Child terms with annotated genes: Activating thyroid-stimulating hormone receptor defect (1)
